GO term: cellular response to tumor cell
Species: Homo sapiens
Database: Gene Ontology annotations
Description: Any process that results in a change in state or activity of a cell (in terms of movement, secretion, enzyme production, gene expression, etc.) as a result of a stimulus from a tumor cell.
Identifier: GO:0071228
Parent terms: is a response to tumor cell; is a cellular response to biotic stimulus
Aspect: biological process
Evidence codes: IDA direct assay; IEA electronic annotation; IEP expression pattern

Genes annotated directly (4):
- IGFBPL1 (insulin like growth factor binding protein like 1): involved in, IEP PMID:15845387
- NOTCH1 (notch receptor 1): involved in, IDA PMID:11306509; IEA
- NOTCH2 (notch receptor 2): involved in, IDA PMID:11306509; IEA
- TXNIP (thioredoxin interacting protein): involved in, IDA PMID:18541147
